Gene set: Disturbances in tooth eruption
Species: Homo sapiens
Database: Enrichr library PheWeb 2019
Set type: genes mapped to variants associated with a trait
Resource: http://pheweb.sph.umich.edu/

Genes (19):
- ASB9 (ankyrin repeat and SOCS box containing 9)
- BRINP1 (BMP/retinoic acid inducible neural specific 1)
- DACH2 (dachshund family transcription factor 2)
- DDX3X (DEAD-box helicase 3 X-linked)
- EBF2 (EBF transcription factor 2)
- EPB42 (erythrocyte membrane protein band 4.2)
- INSYN1 (inhibitory synaptic factor 1)
- KLF12 (KLF transcription factor 12)
- LRP1B (LDL receptor related protein 1B)
- OR4N4 (olfactory receptor family 4 subfamily N member 4)
- PCDH18 (protocadherin 18)
- PDIA3 (protein disulfide isomerase family A member 3)
- PJA2 (praja ring finger ubiquitin ligase 2)
- PRR27 (proline rich 27)
- RASEF (RAS and EF-hand domain containing)
- SEMA5A (semaphorin 5A)
- SOX11 (SRY-box transcription factor 11)
- WLS (Wnt ligand secretion mediator)
- ZFX (zinc finger protein X-linked)
